# fibrillary astrocytoma

Organism: Rattus norvegicus
Source: Rat Genome Database disease ontology annotations
Evidence codes: ISO sequence orthology

A malignant astrocytoma that is characterized as a low grade astrocytoma and has material basis in neoplastic astrocytes.

Genes annotated directly (1):
- Kras (KRAS proto-oncogene, GTPase): ISO PMID:19179066

Identifier: DOID:6726
Synonyms: fibrillary astrocytic tumors; fibrillary astrocytomas; fibrous astrocytoma
Parent terms: is a malignant astrocytoma
